Organism: Homo sapiens
Source: ChEA3 tissue library, breast
Content: genes co-expressed with the factor in samples of this tissue

Co-expressed genes (300):
EGR1, JUN, ISM1, FOS, LMOD1, ACTA2, CNN1, PER2, EGR3, HLF, MYH11, TNN, ADAMTS5, CX3CL1, PDGFD, JCHAIN, ZFP36, SPARCL1, MFAP4, SMYD1, PPP1R12B, VEGFD, TGFBR3, SERPING1, FILIP1L,
DCN, KCTD12, IGSF10, CBX7, LBH, FMO2, AQP1, CD34, NR4A1, SLIT3, CXCL12, COL14A1, PDZRN3, IGF1, RGL1, LDB2, HPSE2, ADGRA2, TRIB1, AK5, RHOJ, JAM2, A2M, PLPP3, KIT,
SOCS3, SSPN, PDLIM3, CTSO, OXTR, ATF3, MYLK, LHFPL6, DUSP1, SKI, EDN3, ISLR, LTBP2, ECRG4, KLF2, CYYR1, KLF9, ZFP36L1, ARID5A, BTG2, DCHS1, ALX4, IGHA1, BOC, ENTREP1,
SNRK, PODN, RERE, SELENOP, OGN, KLF6, GIMAP6, GEM, IGHA2, SYNPO2, SMOC2, ARID5B, RALGDS, SYNM, ADGRL4, GALNT16, CHL1, DENND2B, KIAA1217, SRF, CD93, ANGPTL2, SCARA5, RAI2, TCF4,
RP11-1166P10.8, ECM2, C1R, NDRG2, CSRP1, CCL14, COL6A6, SPRY1, PTPRB, OLFML1, ADAM33, FOSB, CPXM2, PLSCR4, ZBTB4, FXYD6, WDTC1, GNG7, KDR, SMARCA2, CDH5, LIMS2, VAMP2, PLEKHA4, C17orf107,
IGF2, NCOA1, LTBP4, FBLN5, SCN4B, GLI3, ARHGEF40, GPRC5B, ZNF853, ZFP36L2, GSN, BHLHE41, STAC2, CLEC14A, C1S, RP5-877J2.1, CACHD1, SETBP1, EMCN, PLPP1, CSF1R, ATF7, TNXB, ANO1, GASK1B,
KLF4, GIMAP8, DIPK2B, TCF7L2, HSPA12B, RASIP1, COL15A1, NTN4, SERPINF1, HIC1, GAS7, RUNX1T1, APOLD1, EGFLAM, PELI1, CSRNP1, TEK, EBF1, ADD1, DAAM2, PECAM1, TSHZ3, PCDH18, SUN2, VWF,
H6PD, SASH1, ARHGEF25, CD302, RASL12, ARHGAP31, MATN2, PLVAP, STAT5A, NES, ENG, ITGA1, S1PR1, FLT1, TNS1, TIMP3, NISCH, GLT8D2, TNS2, FZD7, PDGFRL, CYBRD1, SEMA5A, LTBP3, RGCC,
ITGA9, EDNRB, PI16, ITPR1, CALCOCO1, TCEAL5, PDGFRB, ANK2, IGLL5, ZDHHC1, C1RL, TSHZ2, IRAG1, FCGRT, RHOU, EPAS1, ZNF423, TACR1, PER1, EFS, NFIX, MEOX1, ZCCHC24, SELENON, TAGLN,
SEMA3G, ARHGEF15, TCN2, MOCS1, LIFR, AL513122.2, PIK3R1, FXYD1, KMT2E, NOTCH3, HDAC5, EZH1, PNMA8B, ARRDC3, CIC, SYNPO, PLEKHO2, MEOX2, SUSD6, RGMA, ANGPTL1, ENPP2, DPT, MYADM, ZNF521,
CPZ, BICRAL, FOXO3, BHLHE40, ITIH5, RNASE4, TXNIP, TPPP, ECSCR, ARHGEF17, APOL3, JUNB, OSBPL1A, HOXD9, ITPKB, HLA-E, AHDC1, FBLN1, NTRK2, CRTC3, LAMB2, RHOB, ALDH1A2, LRP1, SORBS3,
WIF1, PLAGL1, FRY, LRIG1, RAB3IL1, ECE1, MAMDC2, ZYX, CCDC80, IGKV1OR9-1, ADRA2A, RAMP2, IGKV2-40, WEE1, SFRP4, TBX15, VCAM1, CGNL1, EPB41L2, OMD, CCN2, PALMD, PCDHGB7, PNRC1, ACVRL1

Transcription factor: EGR2 (early growth response 2)
